Organism: Caenorhabditis elegans
Source: WormEnrichr library GO Biological Process AutoRIF Predicted zscore
Set type: genes predicted for the term from their co-expression with genes already linked to it

Genes (200):
W05H12.1, clh-2, egl-2, nep-2, ceh-18, scd-2, unc-41, mpz-1, flp-9, lin-18, arrd-17, frm-3, kin-1, Y34B4A.4, nrsn-1, dgk-1, mgl-2, mec-18, amt-3, F32B5.7, nlp-1, unc-25, F21D12.3, ZC581.9, sem-4,
nlp-14, unc-13, kin-29, lgc-57, rhgf-1, shk-1, dlk-1, dop-1, gpcp-1, nep-21, tmc-1, unc-82, ckr-2, dgk-5, jph-1, sipa-1, prhg-1, egl-19, cal-4, lgc-56, zyx-1, unc-64, F20D6.8, kvs-1, cka-2,
pdfr-1, lev-10, rgs-6, nrx-1, R13H4.5, klp-4, npr-2, K02F2.5, pll-1, unc-10, unc-1, gpa-3, syd-1, F10E7.9, mca-2, tag-180, unc-58, cha-1, kin-2, abts-3, gnrr-4, dop-5, unc-79, dmsr-1, unc-9,
gbb-2, sol-1, C26D10.6, DH11.5, trp-1, nlp-99, kcnl-2, sbt-1, rbf-1, T23F2.2, marc-5, twk-17, cah-2, T19D12.6, F54G2.1, gcy-28, egl-23, gar-1, unc-80, apt-9, twk-43, acy-1, cab-1, npr-28, unc-2,
madd-4, tyra-3, inx-1, nhr-1, nfki-1, unc-18, unc-7, rskn-2, ida-1, pghm-1, snt-5, lim-9, dyc-1, cccp-1, kcc-2, rpy-1, hif-1, jun-1, aex-3, pde-1, snt-4, jip-1, tom-1, snt-1, gbb-1,
ZK265.7, nlp-13, nlp-8, clip-1, unc-14, ncx-4, arrd-6, kcnl-1, pdf-1, unc-103, Y43E12A.2, H10E21.5, nep-11, cpna-5, qui-1, F28E10.1, tpa-1, plc-1, atln-2, glb-25, slo-2, cmk-1, mfsd-6, saeg-1, lite-1,
nkb-3, shw-1, rab-37, frpr-9, ncs-2, aat-5, mrp-1, glr-5, pde-4, ilcr-1, H01G02.3, unc-36, dmsr-8, unc-104, avr-14, nssp-70, egl-8, exp-2, unc-43, trk-1, seb-3, jnk-1, lec-3, gpa-7, T12A7.2,
ptl-1, T28D6.5, dop-3, cdka-1, shl-1, unc-49, sue-1, tax-6, H11E01.3, camt-1, T13H5.1, K05F1.6, lgc-39, mec-1, gar-2, unc-77, pitp-1, dop-2, lge-1, ccb-1, glb-24, rab-3, VM106R.1, srsy-2, nep-26

Gene set: regulation of metal ion transport (GO:0010959)
